developmental and epileptic encephalopathy, 21
Homo sapiens, GenCC gene-disease validity submissions

Identifier: MONDO:0014360

Genes (1):
- NECAP1 (NECAP endocytosis associated 1): moderate (autosomal recessive, Ambry Genetics); strong (autosomal recessive, Labcorp Genetics (formerly Invitae)) PMID:24399846 PMID:30525121; moderate (autosomal recessive, PanelApp Australia) PMID:24399846 PMID:30525121
